Organism: Homo sapiens
Source: miEAA, NPInter mature

microRNAs (1):
hsa-miR-125b-5p

microRNA set: RIMS4
